Organism: Homo sapiens
Source: DISEASES (Jensen lab), knowledge channel; confidence from 1 to 5

Genes annotated directly: confidence 5, MedlinePlus (8):
DNMT1 ELP1 KIF1A NGF RETREG1 SCN9A SPTLC1 WNK1

Further genes annotated to more specific terms (1):
- TECPR2 (tectonin beta-propeller repeat containing 2)

Term: hereditary sensory and autonomic neuropathy
A neuropathy characterized by axonal atrophy and degeneration, exclusively or predominantly affecting the sensory neurons, and variable autonomic dysfunction that has material basis in an inherited mutation. Loss of pain and temperature sensation is an early and predominant, but not universal, symptom.
Identifier: DOID:0050548
Synonyms: congenital sensory neuropathies; congenital sensory neuropathy; hereditary sensory and autonomic neuropathies; hereditary sensory neuropathies; hereditary sensory neuropathy; hereditary sensory radicular neuropathy
Parent terms: is a polyneuropathy; is a neuropathy; is a Nervous System Heredodegenerative Disorders; is a Nervous System Malformations
Child terms with annotated genes: hereditary sensory and autonomic neuropathy type 5 (1); hereditary sensory and autonomic neuropathy type 2 (4); hereditary sensory and autonomic neuropathy type 1 (2); Marsili syndrome (1); hereditary sensory and autonomic neuropathy type 9 (1); familial dysautonomia (1)
